PMC11003748__F2
Homo sapiens, Harmonizome dataset PFOCR Pathway Figure Associations 2024

Clastokines produced by osteoclasts and osteoclast precursors and interaction with their receptors on cells from the osteoblast lineage (Pathway Figure Optical Character Recognition, )

Study: PMC11003748
Link: https://pfocr.wikipathways.org/figures/PMC11003748__F2.html
Set type: pathway
Association: protein-pathway associations extracted from figures in published literature
Measurement: association by literature curation

Genes (24):
SPNS2, ROR2, ROBO1, RAC1, CTNNB1, LIF, EFNB2, LIFR, EPHB4, LRP5, CTHRC1, CTSK, STAT3, SP7, CDH2, SLIT3, ROBO2, BGLAP, WNT3A, COL1A1, SPHK1, NFATC1, RHO, RUNX2
